# transforming growth factor beta production

Organism: Mus musculus
Source: Gene Ontology annotations
Aspect: biological process
Evidence codes: IDA direct assay; IEA electronic annotation; ISO sequence orthology

The appearance of any member of the transforming growth factor-beta family of cytokines due to biosynthesis or secretion following a cellular stimulus, resulting in an increase in its intracellular or extracellular levels. Transforming growth factor-beta family members include TGF-B1, TGF-B2, and TGF-B3.

Genes annotated directly (3):
- Ltbp1 (latent transforming growth factor beta binding protein 1): involved in, IEA; ISO
- Itgb6 (integrin beta 6): involved in, IDA PMID:24681597
- Itgav (integrin alpha V): involved in, IDA PMID:24681597

Further genes annotated to more specific terms (5):
Fosl2, Il13, Il13ra2, Col3a1, Jun

Identifier: GO:0071604
Synonyms: TGF-B production; TGF-beta production; TGFb production; TGFbeta production; transforming growth factor-beta production
Parent terms: is a cytokine production
Child terms with annotated genes: transforming growth factor beta1 production (5)
